Organism: Mus musculus
Source: Rat Genome Database disease ontology annotations
Evidence codes: IMP mutant phenotype; ISO sequence orthology

Genes annotated directly (11):
- Adrb2 (adrenergic receptor, beta 2): ISO from CTD PMID:27400929
- Epo (erythropoietin): treatment, ISO PMID:20818790
- Gc (vitamin D binding protein): ISO PMID:17929958
- Il1b (interleukin 1 beta): ISO PMID:17678975
- Insr (insulin receptor): severity, ISO PMID:22629383
- Irs1 (insulin receptor substrate 1): severity, ISO PMID:22629383
- Nefl (neurofilament, light polypeptide): ISO PMID:27400930; ISO PMID:30105502
- Npy (neuropeptide Y): severity, ISO PMID:8815163
- Oprm1 (opioid receptor, mu 1): ISO from CTD PMID:27400929
- Pdgfb (platelet derived growth factor subunit B): ISO PMID:21368226
- Slc6a4 (solute carrier family 6 (neurotransmitter transporter, serotonin), member 4): IMP PMID:25404050

Disease: AIDS Dementia Complex
A neurologic condition associated with the ACQUIRED IMMUNODEFICIENCY SYNDROME and characterized by impaired concentration and memory, slowness of hand movements, ATAXIA, incontinence, apathy, and gait difficulties associated with HIV-1 viral infection of the central nervous system. Pathologic examination of the brain reveals white matter rarefaction, perivascular infiltrates of lymphocytes, foamy macrophages, and multinucleated giant cells. (From Adams et al., Principles of Neurology, 6th ed, pp760-1; N Engl J Med, 1995 Apr 6;332(14):934-40)
Identifier: DOID:9004086
Synonyms: Acquired-Immune Deficiency Syndrome Dementia Complex; AIDS dementia; AIDS Encephalopathies; AIDS Encephalopathy; AIDS Related Dementia Complex; HAND
Parent terms: is a dementia; is a acquired immunodeficiency syndrome
